Set: intermediate stratum of PHyB-P
Species: Mus musculus (genes given as human orthologs)
Database: Harmonizome dataset Allen Brain Atlas Adult Mouse Brain Tissue Gene Expression Profiles
Set type: tissue
Association: gene-tissue associations by differential expression of gene across tissues
Measurement: gene expression by in situ hybridization

High expression (589):
ARHGAP6, RNF41, ABCA6, BRCA1, IL17F, LRCH1, FAM161B, PLAAT1, LRRC72, ANKS6, CEP15, DPH2, CNR2, IFIT2, RBL1, BAG2, IPO9, CDHR2, HPX, OC90, SGCZ, LRIT2, KMT5B, PYY, PPEF2,
MYH7, TMPRSS11A, SLC12A4, AUNIP, ADCYAP1, MRGPRE, PLA2R1, CREBZF, NUP155, TEDDM1, HINT2, TRAF3IP2, PLA2G12A, VPS51, NOTO, FOXB1, FGF4, ACIN1, PAM, GSPT2, FAH, DENND4B, RMDN2, CBY3, DNAH7,
SPMAP1, SOX11, TSLIG2, RPL37, DGKA, DPEP2, C1orf146, KREMEN2, INTS3, SLC5A12, MTX2, GASK1A, AIDA, RNF135, PRSS50, CST5, TDRD7, CALCRL, MYOZ1, C2orf80, PKP3, GALNS, MCM3, MYNN, CACNA2D1,
GZMK, KPNA7, DDX55, ADAMTS2, NIM1K, CCSER1, HIF1A, RNF128, B4GALT4, SRMS, VPS52, DNAJC17, KIAA1328, KRABD3, NOX4, DENND2B, TSPAN3, SCN7A, GDPGP1, ANGPT1, CTXN2, EFR3B, F8, APEX2, ERBB4,
NRP1, COL6A6, EBF3, PEX11G, MTHFD2L, POLR1D, FBP2, DOK2, IFNLR1, VKORC1L1, AADAT, FIGNL1, DNAJC16, CENPM, MEOX1, IDO1, RPS23, PRKAA2, INAVA, ARHGAP27, CISH, AFM, PPM1N, CNTN5, ABHD8,
NKTR, NFATC3, RIC1, RPL37A, BDNF, CD44, GRM6, NLRC4, ACTL7B, SHISA2, C2, RPS27L, WDR6, SRFBP1, FGF19, GGNBP2, CALCR, OS9, ACRV1, CDK20, PTBP2, CBLC, DNAJB13, COL4A1, POU2F2,
CLDN7, ADM, GHRHR, ZMYND10, IL6R, ANKRD23, TMPRSS6, FASTKD4, AGBL2, NMRAL1, CHRM5, C1orf50, EIF4EBP1, ITGAM, FGFR3, RBM14, RSPH3, TMEM175, PITHD1, TGFBR1, BPI, DUSP13B, MACROH2A1, MSRB2, RHOC,
EYA4, PITX2, AATF, MAST1, FTSJ3, GEMIN4, IQCB1, SDC2, TNFRSF10A, HACD1, SPACA7, COL19A1, PLAGL1, PFDN5, FZD9, FOXA1, PLXDC2, KATNA1, TRIM71, RYR3, NKG7, CPA4, PDILT, TMEM145, BBS10,
IL10RB, FSCN2, PRKACB, ABCB4, NOM1, ZMYND19, SLAMF1, CD180, G6PC1, AMY2B, CLNK, SUFU, ZDHHC24, ZNF639, KRT84, ADGB, CD300LD, IFIT1, CHCHD1, GPATCH2, PPP1R14C, PCDH17, JPH2, BATF3, AK2,
C4orf33, USP9X, SNX4, RAB9A, MST1, USP29, RP1L1, LEPR, GPR174, PCDHGC4, ZNF764, SCRIB, ZDHHC12, NRSN1, NTM, ZNF462, SEMA4A, IL22RA1, BOLL, COL4A2, PTGER1, BSX, NHLH2, CHAF1B, YJU2,
EPB41L4A, CFAP77, PTP4A3, GRM2, CCNC, PAPSS1, DCN, SCAMP4, FAM53C, MME, HP1BP3, GPLD1, ZNF410, LILRB3, SLC39A9, TTC4, SLC5A9, NCAM1, CFAP58, IKZF4, SLC16A10, FCER1G, F2R, EDNRA, PTGR2,
CSN2, BRINP3, MAPK1IP1L, GPS1, C2orf68, CEP41, CUTC, CCL24, C9orf40, TMEM94, CCDC82, GRTP1, MORC3, NUP210, ST8SIA3, TMTC4, PEG3, SERPINA12, ACP7, NXPH1, LARS2, PGM1, CHRNB1, GPR171, TEX22,
ALDH4A1, CLEC4G, ABCC9, EIF2B3, D2HGDH, TM2D3, KEAP1, PIK3R4, EBPL, YTHDF2, CSPP1, CSMD3, NIF3L1, CCDC61, FRAT1, AVPR1A, ETNPPL, PACC1, TAF9B, CATSPER3, MMP10, HOXB6, CARMIL3, FHL5, EXOC6,
NECAP2, TMEM183A, GTSE1, BARHL2, ITLN1, ERG, ZNF91, RNF151, DUSP2, LAD1, FCRLA, ECE2, CLSTN2, RIPK2, SCG2, PIK3C2G, GABRG2, QPCTL, GK2, SLC37A1, GABRP, RPL3L, FAM20B, FGF3, MCFD2,
GRAMD2B, PARP8, DRAM1, L3HYPDH, ZNF879, ARHGAP19, ZMYM3, REG3G, CCDC15, ALG5, AKAP8L, USP22, RIMKLB, IGF2, IQCK, MYBPC2, CHRDL1, SCRG1, S100A4, ANKS3, SERPINA11, UBQLNL, NYNRIN, TAAR5, GRAMD1A,
CCDC138, VPS72, CRTC3, ZFP57, GPR35, IL1RAPL1, WIF1, HSPA13, STK33, ST18, MICU2, MS4A8, ANXA9, RAD51B, FGB, ENPP1, RRH, CD86, SERPINA5, DTX2, ERMARD, PIGV, TRAPPC5, NAV1, IRGQ,
CYP11A1, UCP1, PCBD1, C18ORF21, RAG1, SLC8A3, RGS5, EML6, CLPTM1L, NTSR1, CARTPT, DYNLRB1, RABL2A, PTCRA, ZFP82, HECA, FGF21, CERS5, XIRP2, CHST7, LOC102723903, ANKRD34A, SAMHD1, DUSP11, MCUR1,
KCNQ1, ZC3H8, MTNAP1, GPX3, SELP, FAM114A2, TGDS, LRR1, PKIA, ITGA10, HIGD1A, KIFAP3, ANKRD6, CSNK1D, BAIAP2L2, MDH1B, DTYMK, SMPD2, POU5F2, RALYL, PTPRCAP, ANKRD2, KCTD10, CDK18, COL4A4,
PER3, AKT1, GPM6A, TRA2B, PHLPP1, CIMAP1D, PMCH, SEMA4G, ATP2C2, RRM1, GTF3C2, DNAJC1, STARD7, ADIPOQ, NLGN2, ULK3, LAMP3, BIRC2, SLC17A6, NME5, C3, CLCA2, NSUN6, SORCS1, TMEM184B,
ASB15, SLC13A3, SPEM2, ANKRD65, PRPSAP2, MIOX, SMIM5, RTCB, TRABD, BRWD1, MOGAT2, NLRC3, CDK1, SMAD5, MAPKAPK3, OR51F2, TMEM209, PLEKHM1, PGLYRP1, IL20RB, ASB4, CACNG1, TCEA2, SIRT4, PRR18,
NSG2, NKAIN2, SNAPC3, HDAC11, PSMB4, CNN1, MYOT, MOSMO, MAGEL2, PRMT2, MOB3A, VPREB3, SLC44A4, NRP2, PARVG, SPATA9, APOF, SMYD4, FBN2, CCL28, HPRT1, NFIL3, MYD88, MASP2, EGF,
RPL21, OBI1, IER3, LRIT1, SNX33, PSMG2, IFNA4, FKBP6, CMIP, ITIH3, GABRQ, C14orf39, OR52D1, TACR3, NDFIP1, HUWE1, SPTSSB, CMA1, SGSM1, CD19, SERAC1, IRF8, FGF14, FGF20, COL11A1,
SPACA3, FAAP20, CLCC1, IZUMO1, FECH, RPN2, ALOX5, SMTNL2, GPR146, CAPRIN2, ZNF519, SOX13, C1D, CDX2, MTIF2, CREBRF, SLC9A6, CYBB, FOXJ2, TAC1, TEAD2, NDUFAF8, GOLGB1, TNFSF15, GABRB1,
PCDHGB5, RAB9B, DCAF11, BMP10, ALDH16A1, OR51I1, LGALS3, ARHGEF16, DNER, DMRTB1, RPL12, CCT4, GPRC5A, PNLIP

Low expression (661):
OVOS2P, RIBC1, EFR3A, GPBAR1, TMEM170A, CD40LG, LRRIQ3, FBXO47, DPP7, C16orf46, DNAAF3, SNIP1, DHRS7B, KLK8, H2BC18, TPPP2, PPP3CC, USP44, ABHD6, KLHDC1, MRPL53, RMC1, POLI, SEC14L4, GDNF,
NPM3, SSTR4, UBE2W, SLC38A9, YRDC, CEP76, WNK4, SORBS1, PHOSPHO1, SKP2, CIT, GORAB, FOXI2, POFUT1, LMNB1, LZTS1, RNF181, BFSP1, GSTK1, DMXL1, FOXK1, CYP4A11, KRT15, WDR76, TRPA1,
KLHL40, MOB3C, GEMIN8, CFAP53, KLRG1, DNAJC28, CKMT2, SLC36A3, TRIOBP, TBXA2R, RPF1, ZBTB35, THOC2, RAB33B, PRKD1, MRRF, POLRMT, NAPA, ZAR1, TEX26, WDR38, DPM1, MLLT10, KLHL6, HOXD3,
MRPL46, PLEKHG4, GTSF1L, KRT4, KLF12, C8A, ERCC6L2, C6orf120, OLFM4, ZNF8, DSC1, GCM1, IL13, NSMCE3, NEB, TSEN54, SPOUT1, CD70, JPH1, SACK1A, ZNF688, EPN3, DIMT1, ZRANB3, WDR44,
C1QTNF5, H2BC7, STK10, MRPL55, KIF9, HSH2D, TCEANC2, HAUS3, PRSS46P, PROS1, RFT1, RNASEH2B, FKTN, EXOC2, H1-2, MYF5, TRIM38, TRIM72, ZNF800, RNF4, ASB11, CCDC110, AREL1, IFT122, DCUN1D3,
TOGARAM1, CALHM6, RAB4B, PACSIN3, GRIN2A, WDR89, CCDC33, ALOXE3, GLCCI1, SERTAD2, ANAPC11, SLC30A3, NIFK, ASPRV1, TMEM220, SPECC1, ZNF474, WASF2, MS4A1, PLEKHO1, POLR3G, FOXH1, CFAP70, DHDH, TMEM230,
UROS, BAG5, YIPF1, KRT75, SEC13, SLC17A7, CSGALNACT1, SCAMP2, CFAP69, EQTN, ABCA4, CCDC87, EDEM2, RAB5IF, FAM78A, CABCOCO1, RECQL, OTUD4, CALN1, LYSMD1, WDR62, ELAPOR2, LMX1A, DIABLO, TTLL4,
SELE, PABPC1L, TFEB, FCRL1, NIT1, TEN1, EID2, SLC25A37, PLEKHA4, DAB2, KDM5C, RB1CC1, DDX28, BCL2L15, GLTPD2, EIF1AX, GGH, GPR160, ITGA8, PHF21B, PNPLA5, ARL13A, HOXB5, KCTD17, DCLK1,
NHP2, RAB11B, FNDC11, EHD1, PGPEP1, SRL, LBR, IL1RAPL2, TRMT13, CCDC28B, EEPD1, XYLB, IPPK, GANC, CCDC93, MIA2, TTI2, VGLL3, MAB21L4, YBX2, DGKE, NDST3, YOD1, RBP2, OARD1,
TWIST1, SPA17, LRRC56, IFT20, MED9, STARD3, APBA2, SRARP, SIGLEC8, HPGDS, TNNT2, POLH, ZFAND1, PARP16, TRIM65, ANGPTL6, KIF20A, TBX20, EPC1, RAD51C, MCU, MSC, SAXO6, TAS2R4, TMEM151B,
CYP2U1, ADGRF3, ADTRP, ATG14, SCFD2, LMTK2, TSACC, SMTNL1, FEM1A, MRGPRX1, TFIP11, UNC13D, TESC, BSN, CDCP1, FBXL18, ORMDL2, PRKD2, LGI1, MANBAL, PPIG, CDK6, DCP2, PHIP, LZTS2,
CD8A, FBXW7, ZGRF1, FAM90A1, SCO1, TWF1, DIO3, TYW1, ECRG4, HPS6, NPM2, FGD4, SLC37A4, HFE, CENATAC, PROX2, TAX1BP3, TOPBP1, SLC27A5, TBC1D30, FBXW9, MTUS1, PHF21A, GLRA4, SPICE1,
ZNF646, MIA3, NPLOC4, LACTB, ANKRD12, PRSS35, RRP9, LRRC39, PACRG, WASHC5, AOAH, TMEM60, RSL1D1, MYO1F, PTCD3, TTC39B, CFAP45, SLC26A9, FRS2, DPH1, PLAA, PIWIL1, POLDIP2, ZDHHC11, SLC75A1,
SLC10A3, PPM1L, LY86, TMEM151A, RHBDD3, FAM47A, ABHD17A, ACE2, B4GALNT3, BCOR, CD53, TAF1C, IER5L, PAQR3, MTDH, CIAPIN1, DACT1, RNF207, MZT1, LPAR3, SF3B5, FBXL15, LTB, ISG20L2, ZNF367,
AMTN, POLR1E, CFAP91, NSMF, KPNA4, IFNB1, UFM1, HAL, ZNF672, LRRN4, PDE10A, PRCP, CSTF1, DUSP5, RBM26, EVC2, GIT1, LNX2, NAA40, SVOPL, NAIF1, TREH, CTR9, ANKEF1, SCMH1,
PEBP4, CFAP299, C1orf116, SLC41A2, BCL7A, NLRP4, NFKBID, CNKSR1, NOX3, IL9R, PDCD10, ZNF775, DDHD2, EIF5B, VWA3B, HEY2, DESI2, FBXL14, TDP2, ABO, ADRA1A, NDUFB6, COPS9, LIN54, GPBP1L1,
SLC16A8, PCDHB4, CDC42SE1, CCDC174, C1RL, OTUD7B, TSEN15, ANKMY1, MFRP, AZIN2, RASSF3, SLC29A2, KLB, PSPC1, TAF5L, NDUFS4, HAPLN1, FAM3B, MRE11, MRPL3, ATP2B2, DNAI1, MSH3, ZNF770, H3C8,
KCNQ3, PLAG1, UNC50, METTL24, GPR63, RAPGEF1, DIAPH1, SLC16A7, SPRY3, KLC3, MMP24, ATP2B1, CPLX1, GPD1, ECSIT, SVIL, ZNF707, VIRMA, TAB1, CHM, CCR1, PAN2, KCTD18, STRA6, ZNF668,
XAF1, TPRG1, ZNF804A, FIRRM, CCDC102A, R3HCC1L, STAR, S100A14, RARRES1, LOC101928220, TBC1D22B, SMC1A, JAGN1, DMRT2, HLA-A, RNF126, FAR2, KCND1, SLC13A4, ADGRD1, PIN1, CFAP57, MMP19, GRXCR1, ADGRG3,
TMEM216, FITM2, OAS2, TPCN1, BUD13, ZBTB45, SYTL1, COL5A1, LMNB2, BMPR1B, ASAP2, HAGH, ARL11, CLMB, AFG3L2, LOC728763, NQO2, HLTF, RUVBL2, SHISA6, ECM1, REG3A, METTL4, ASXL1, POU4F2,
RP2, LAMP5, EIF1AD, MFSD8, UGGT1, NCAPD2, HDX, SMIM7, ZFP37, DUOX1, YBX3, CLMP, OIT3, METTL15, SNTB2, KLHDC7A, ESF1, GRIA3, ADIPOR1, RAD1, AK9, WDR59, TEX56P, INTS6, ZBTB11,
NOL8, MED26, ACSM5, RTF2, AMPD1, TMEM17, CDC40, SPPL2C, ULBP1, RAB8A, HARBI1, ARB2A, RNF157, KLHL30, ARL4D, PRRG2, ZNF469, PGP, DMAC1, PMS2, MRPL30, TUT4, SP6, MCHR1, VSX1,
C8orf74, LIPM, LIG4, ZNF277, SEH1L, CEP85, ATP2A2, FABP2, ZDHHC8, IFT140, MTERF1, GXYLT2, ZKSCAN3, SALL1, ZBTB43, SLAMF6, ANKLE1, SGCA, C3orf62, PCDHB11, APOB, TMED5, CDK8, EXTL2, SLK,
ATP2B3, RASEF, AK7, MRPS6, GPR137C, MYL1, ANKRD53, RGS7BP, SOAT1, TPGS1, IBTK, ZNF426, LGALSL, PKP2, QRFPR, MTMR3, IFT70B, TMEM139, PSCA, HEBP2, PPDPF, RUNX1T1, KLF13, XPOT, STK38L,
RUMY1, WRN, VAC14, TKTL2, ACTG2, INCA1, UBALD2, ING1, TSPAN5, POMT1, POP5, ABCE1, NPR1, APEX1, NQO1, ILRUN, TEPSIN, MROH6, ZWILCH, BOLA1, KAT6A, SPTY2D1, TLCD3A, KCNJ12, NR6A1,
PARP1, MYBL2, OSTF1, LRRK1, PCNX2, PYROXD1, NAALADL1, EDARADD, TRIAP1, C6orf163, CCL13, CFAP126, DDR2, SKIC2, PAX5, TMTC2, GPATCH1, TMEM71, RXFP4, CRIPT, ACP3, ADRA1D, ST6GALNAC2, NOL9, TAF3,
OR56A4, SGMS2, CDKN3, P3H2, RNF182, PTPRS, NCAPD3, ATL2, MMP23B, NPTX1, S1PR4
